Organism: Homo sapiens
Source: Harmonizome dataset Tabula Sapiens Gene-Cell Associations
Set type: cell type
Association: gene-cell type associations by differential expression of gene across cell types
Measurement: gene expression by RNA-seq

Genes (100):
- KIR3DL1 (killer cell immunoglobulin like receptor, three Ig domains and long cytoplasmic tail 1)
- KIR2DL4 (killer cell immunoglobulin like receptor, two Ig domains and long cytoplasmic tail 4)
- SH2D1B (SH2 domain containing 1B)
- KLRC3 (killer cell lectin like receptor C3)
- NKG7 (natural killer cell granule protein 7)
- FGFBP2 (fibroblast growth factor binding protein 2)
- GNLY (granulysin)
- KLRD1 (killer cell lectin like receptor D1)
- PTGDR (prostaglandin D2 receptor)
- CTSW (cathepsin W)
- NMUR1 (neuromedin U receptor 1)
- KIR3DL2 (killer cell immunoglobulin like receptor, three Ig domains and long cytoplasmic tail 2)
- KLRF1 (killer cell lectin like receptor F1)
- NCR1 (natural cytotoxicity triggering receptor 1)
- TBX21 (T-box transcription factor 21)
- KLRK1 (killer cell lectin like receptor K1)
- GZMB (granzyme B)
- GZMA (granzyme A)
- SAMD3 (sterile alpha motif domain containing 3)
- LAIR2 (leukocyte associated immunoglobulin like receptor 2)
- PYHIN1 (pyrin and HIN domain family member 1)
- CD247 (CD247 molecule)
- FCRL6 (Fc receptor like 6)
- YPEL1 (yippee like 1)
- KIR2DL1 (killer cell immunoglobulin like receptor, two Ig domains and long cytoplasmic tail 1)
- TMIGD2 (transmembrane and immunoglobulin domain containing 2)
- S1PR5 (sphingosine-1-phosphate receptor 5)
- KLRC1 (killer cell lectin like receptor C1)
- CST7 (cystatin F)
- SLFN12L (schlafen family member 12 like)
- MLC1 (modulator of VRAC current 1)
- CEP78 (centrosomal protein 78)
- MCTP2 (multiple C2 and transmembrane domain containing 2)
- CD7 (CD7 molecule)
- COLQ (collagen like tail subunit of asymmetric acetylcholinesterase)
- GPR141 (G protein-coupled receptor 141)
- PTPRCAP (protein tyrosine phosphatase receptor type C associated protein)
- GBP5 (guanylate binding protein 5)
- NCR3 (natural cytotoxicity triggering receptor 3)
- CDCA8 (cell division cycle associated 8)
- EOMES (eomesodermin)
- CCL5 (C-C motif chemokine ligand 5)
- ASPM (assembly factor for spindle microtubules)
- CX3CR1 (C-X3-C motif chemokine receptor 1)
- PRR5L (proline rich 5 like)
- FASLG (Fas ligand)
- NME8 (NME/NM23 family member 8)
- HSH2D (hematopoietic SH2 domain containing)
- ARK2C (arkadia (RNF111) C-terminal like ring finger ubiquitin ligase 2C)
- GZMM (granzyme M)
- CKAP2L (cytoskeleton associated protein 2L)
- MATK (megakaryocyte-associated tyrosine kinase)
- ZAP70 (zeta chain of T cell receptor associated protein kinase 70)
- GZMH (granzyme H)
- PATL2 (PAT1 homolog 2)
- NUSAP1 (nucleolar and spindle associated protein 1)
- LYAR (Ly1 antibody reactive)
- APOBEC3G (apolipoprotein B mRNA editing enzyme catalytic subunit 3G)
- OSBPL5 (oxysterol binding protein like 5)
- KIR2DS4 (killer cell immunoglobulin like receptor, two Ig domains and short cytoplasmic tail 4 (gene/pseudogene))
- SLA2 (Src like adaptor 2)
- RDM1 (RAD52 motif containing 1)
- CD244 (CD244 molecule)
- GRIK4 (glutamate ionotropic receptor kainate type subunit 4)
- KIF15 (kinesin family member 15)
- NEIL3 (nei like DNA glycosylase 3)
- PTPN4 (protein tyrosine phosphatase non-receptor type 4)
- HCST (hematopoietic cell signal transducer)
- KLRG1 (killer cell lectin like receptor G1)
- GSAP (gamma-secretase activating protein)
- TRAF3IP3 (TRAF3 interacting protein 3)
- MKI67 (marker of proliferation Ki-67)
- APBA2 (amyloid beta precursor protein binding family A member 2)
- WDR83OS (WD repeat domain 83 opposite strand)
- ADAM8 (ADAM metallopeptidase domain 8)
- CLIC3 (CLIC family member 3)
- HJURP (Holliday junction recognition protein)
- TKTL1 (transketolase like 1)
- CDCA3 (cell division cycle associated 3)
- FBXO43 (F-box protein 43)
- UTS2 (urotensin 2)
- IL2RB (interleukin 2 receptor subunit beta)
- ASCL2 (achaete-scute family bHLH transcription factor 2)
- AOAH (acyloxyacyl hydrolase)
- KIFC1 (kinesin family member C1)
- DENND2D (DENN domain containing 2D)
- PDZD4 (PDZ domain containing 4)
- CENPF (centromere protein F)
- TSPAN32 (tetraspanin 32)
- FCRL3 (Fc receptor like 3)
- TBC1D31 (TBC1 domain family member 31)
- MXD3 (MAX dimerization protein 3)
- BTN3A1 (butyrophilin subfamily 3 member A1)
- NHEJ1 (non-homologous end joining factor 1)
- TXK (TXK tyrosine kinase)
- ADGRG5 (adhesion G protein-coupled receptor G5)
- SELPLG (selectin P ligand)
- IL2RG (interleukin 2 receptor subunit gamma)
- SH2D2A (SH2 domain containing 2A)
- TTC38 (tetratricopeptide repeat domain 38)

Gene list: Bone_Marrow-nk cell
nk cell from bone marrow associated with CL_0000623 (Tabula Sapiens)
